Relations of Homo sapiens CSE1L in MSigDB transcription factor motif sets, through Pathway Commons

CSE1L has its expression controlled by SP1; YY1.